microRNA set: mir-1291
Organism: Mus musculus
Source: miEAA, miRBase Family precursor

microRNAs (1):
- mmu-mir-1291
